Organism: Homo sapiens
Source: miEAA, GO Annotations indirect mature

microRNAs (197):
hsa-miR-451b, hsa-miR-4263, hsa-miR-4683, hsa-miR-4635, hsa-miR-6510-3p, hsa-miR-188-3p, hsa-miR-548g-5p, hsa-miR-551b-5p, hsa-miR-6818-5p, hsa-miR-518d-5p, hsa-miR-296-3p, hsa-miR-519a-5p, hsa-miR-4433a-3p, hsa-miR-7703, hsa-miR-504-3p, hsa-miR-513a-5p, hsa-miR-455-5p, hsa-miR-106a-5p, hsa-miR-572, hsa-miR-4704-3p, hsa-miR-508-5p, hsa-miR-3190-5p, hsa-miR-454-3p, hsa-miR-522-5p, hsa-miR-5572,
hsa-miR-4722-5p, hsa-miR-6509-3p, hsa-miR-518e-5p, hsa-miR-196a-3p, hsa-miR-4649-3p, hsa-miR-933, hsa-miR-4639-3p, hsa-miR-6742-3p, hsa-miR-519b-5p, hsa-miR-542-3p, hsa-miR-654-5p, hsa-miR-3929, hsa-miR-548z, hsa-miR-616-5p, hsa-miR-5008-3p, hsa-miR-7162-3p, hsa-miR-5088-3p, hsa-miR-3135b, hsa-miR-26b-5p, hsa-miR-124-3p, hsa-miR-6888-3p, hsa-miR-203b-3p, hsa-miR-3606-5p, hsa-miR-548bb-3p, hsa-miR-661,
hsa-miR-1225-3p, hsa-miR-16-5p, hsa-miR-1248, hsa-miR-129-5p, hsa-miR-301a-3p, hsa-miR-378a-5p, hsa-miR-3934-5p, hsa-miR-218-5p, hsa-miR-519c-5p, hsa-miR-15b-5p, hsa-miR-7109-5p, hsa-miR-548f-5p, hsa-miR-1976, hsa-miR-4793-3p, hsa-miR-7109-3p, hsa-miR-4430, hsa-miR-548az-3p, hsa-miR-580-3p, hsa-miR-4499, hsa-miR-4432, hsa-miR-550a-5p, hsa-miR-1247-3p, hsa-miR-373-5p, hsa-miR-873-3p, hsa-miR-6821-3p,
hsa-miR-3940-3p, hsa-let-7b-5p, hsa-miR-4252, hsa-miR-4697-5p, hsa-miR-6512-3p, hsa-miR-4768-3p, hsa-miR-4427, hsa-miR-940, hsa-miR-92a-3p, hsa-miR-1323, hsa-miR-23a-3p, hsa-miR-5692a, hsa-miR-1468-3p, hsa-miR-106a-3p, hsa-miR-5008-5p, hsa-miR-4696, hsa-miR-7110-3p, hsa-miR-518f-5p, hsa-miR-548aw, hsa-miR-139-3p, hsa-miR-6893-5p, hsa-miR-3652, hsa-miR-130a-3p, hsa-miR-764, hsa-miR-766-3p,
hsa-miR-651-3p, hsa-miR-130b-3p, hsa-miR-3926, hsa-miR-6790-3p, hsa-miR-665, hsa-miR-147a, hsa-miR-371b-5p, hsa-miR-4260, hsa-miR-526a-5p, hsa-miR-450a-2-3p, hsa-miR-550a-3-5p, hsa-miR-6846-5p, hsa-miR-485-5p, hsa-miR-3918, hsa-miR-7157-3p, hsa-miR-6776-5p, hsa-miR-6888-5p, hsa-miR-520g-5p, hsa-miR-301b-3p, hsa-miR-590-3p, hsa-miR-3120-5p, hsa-miR-548h-3p, hsa-miR-6720-5p, hsa-miR-767-5p, hsa-miR-183-5p,
hsa-miR-532-3p, hsa-miR-1228-5p, hsa-miR-7856-5p, hsa-miR-1233-3p, hsa-miR-544b, hsa-miR-4295, hsa-miR-3135a, hsa-miR-4477b, hsa-miR-548aj-5p, hsa-miR-6070, hsa-miR-7158-3p, hsa-miR-3664-5p, hsa-miR-6803-5p, hsa-miR-4680-5p, hsa-miR-520c-5p, hsa-miR-6089, hsa-miR-3666, hsa-miR-1827, hsa-miR-6737-3p, hsa-miR-372-5p, hsa-miR-548f-3p, hsa-miR-192-5p, hsa-miR-96-5p, hsa-miR-152-5p, hsa-miR-100-5p,
hsa-miR-1266-3p, hsa-miR-6889-3p, hsa-miR-1237-5p, hsa-miR-7854-3p, hsa-miR-541-3p, hsa-miR-140-3p, hsa-miR-4436b-5p, hsa-miR-186-5p, hsa-miR-548s, hsa-miR-548ar-3p, hsa-miR-1251-5p, hsa-miR-517-5p, hsa-miR-122-5p, hsa-miR-6892-3p, hsa-miR-1275, hsa-miR-1271-3p, hsa-miR-4488, hsa-miR-4522, hsa-miR-19b-3p, hsa-miR-6848-5p, hsa-miR-548ac, hsa-miR-6751-5p, hsa-miR-4665-5p, hsa-miR-523-5p, hsa-miR-548a-3p,
hsa-miR-6884-5p, hsa-miR-6501-3p, hsa-miR-4478, hsa-miR-6734-3p, hsa-miR-6849-3p, hsa-miR-6845-3p, hsa-miR-2276-5p, hsa-miR-19a-3p, hsa-miR-593-5p, hsa-miR-548x-5p, hsa-miR-371a-5p, hsa-miR-27a-3p, hsa-miR-5197-5p, hsa-miR-548d-3p, hsa-miR-125a-3p, hsa-miR-6808-5p, hsa-miR-6134, hsa-miR-642a-5p, hsa-miR-6746-5p, hsa-miR-550b-2-5p, hsa-miR-7160-5p, hsa-miR-548e-3p

microRNA set: negative regulation of telomere maintenance (GO:0032205)
